Disease: immunodeficiency 118
Species: Mus musculus
Database: Alliance of Genome Resources disease annotations
Description: A primary immunodeficiency disease that is characterized by increased susceptibility to the development of disseminated mycobacterial infections in infancy, notably after BCG vaccination and that has material basis in hemizygous mutation in the MCTS1 gene on chromosome Xq24.
Identifier: DOID:0061084
Synonyms: IMD118; Immunodeficiency 118, mycobacteriosis; Immunodeficiency 118, mycobacteriosis, X-linked recessive
Parent terms: is a X-linked recessive disease; is a primary immunodeficiency disease
Evidence codes: IEA electronic annotation

Associated genes (1):
- Mcts1 (malignant T cell amplified sequence 1): implicated via orthology, IEA based on MCTS1 (Hsa)
